Organism: Xenopus laevis
Source: Alliance of Genome Resources disease annotations
Evidence codes: IEA electronic annotation

Associated genes (1):
- nsmce2.L (NSE2 (MMS21) homolog, SMC5-SMC6 complex SUMO ligasee L homeolog): implicated via orthology, IEA based on NSMCE2 (Hsa)

Disease: Seckel syndrome 10
A Seckel syndrome that has material basis in compound heterozygous mutation in the NSMCE2 gene on chromosome 8q24.
Identifier: DOID:0070008
Synonyms: NSMCE2-RELATED CONDITION; SCKL10
Parent terms: is a Seckel syndrome
